Organism: Homo sapiens
Source: Enrichr library PFOCR Pathways 2023
Set type: genes read from a pathway figure of a published paper
Resource: https://pfocr.wikipathways.org/

Genes (11):
- ACTB (actin beta)
- BANF1 (barrier to autointegration nuclear assembly factor 1)
- CAP1 (cyclase associated actin cytoskeleton regulatory protein 1)
- CCT6A (chaperonin containing TCP1 subunit 6A)
- CFL1 (cofilin 1)
- DSTN (destrin, actin depolymerizing factor)
- EZR (ezrin)
- PPIA (peptidylprolyl isomerase A)
- TCP1 (t-complex 1)
- TUBA1B (tubulin alpha 1b)
- XRCC6 (X-ray repair cross complementing 6)

Gene list: PMC4364457 F3
Study: PMC4364457
